GO0005024 transforming growth factor beta activated receptor activity
Homo sapiens, miEAA, miRWalk GO mature

microRNAs (64):
hsa-let-7a-5p, hsa-let-7b-5p, hsa-let-7c, hsa-let-7c-5p, hsa-let-7d-5p, hsa-miR-100-5p, hsa-miR-101-3p, hsa-miR-103a-3p, hsa-miR-10a-5p, hsa-miR-122-5p, hsa-miR-124-3p, hsa-miR-128-3p, hsa-miR-129-5p, hsa-miR-130a-3p, hsa-miR-130b-3p, hsa-miR-140-3p, hsa-miR-140-5p, hsa-miR-141-3p, hsa-miR-142-3p, hsa-miR-147a, hsa-miR-15a-5p, hsa-miR-16-5p, hsa-miR-17-5p, hsa-miR-181a-5p, hsa-miR-181c-5p,
hsa-miR-182-5p, hsa-miR-186-5p, hsa-miR-18a-5p, hsa-miR-192-5p, hsa-miR-193b-3p, hsa-miR-194-5p, hsa-miR-197-3p, hsa-miR-19a-3p, hsa-miR-19b-3p, hsa-miR-200c-3p, hsa-miR-204-5p, hsa-miR-20a-5p, hsa-miR-21-5p, hsa-miR-210-3p, hsa-miR-215-5p, hsa-miR-218-5p, hsa-miR-22-3p, hsa-miR-24-3p, hsa-miR-26a-5p, hsa-miR-26b-5p, hsa-miR-302b-3p, hsa-miR-302c-3p, hsa-miR-320a-3p, hsa-miR-335-5p, hsa-miR-372-3p,
hsa-miR-375-3p, hsa-miR-376a-3p, hsa-miR-376a-5p, hsa-miR-376b-3p, hsa-miR-376c-3p, hsa-miR-412-3p, hsa-miR-455-3p, hsa-miR-505-5p, hsa-miR-590-5p, hsa-miR-7-5p, hsa-miR-92a-3p, hsa-miR-93-3p, hsa-miR-93-5p, hsa-miR-98-5p
